# negative regulation of hair follicle development (GO:0051799)

Organism: Mus musculus
Source: miEAA, GO Annotations indirect mature

microRNAs (17):
- mmu-miR-466d-5p
- mmu-miR-326-3p
- mmu-miR-466m-5p
- mmu-miR-1968-5p
- mmu-miR-503-5p
- mmu-miR-30a-5p
- mmu-miR-324-5p
- mmu-miR-3102-5p
- mmu-miR-466l-5p
- mmu-miR-1264-3p
- mmu-miR-466i-5p
- mmu-miR-466j
- mmu-miR-466k
- mmu-miR-466h-5p
- mmu-miR-466n-5p
- mmu-miR-669m-5p
- mmu-miR-125b-5p
